Organism: Homo sapiens
Source: Enrichr library DisGeNET
Set type: genes associated with a disease
Resource: https://www.disgenet.org

Genes (10):
MPC1, MCCC2, GATM, MCCC1, HLCS, BTD, PCCA, PCCB, FLAD1, SLC25A19

Set: Organic aciduria
